microRNA set: chrX 134540185 134546711
Species: Homo sapiens
Database: miEAA, miRBase Cluster precursor

microRNAs (6):
hsa-mir-424, hsa-mir-450a-1, hsa-mir-450a-2, hsa-mir-450b, hsa-mir-503, hsa-mir-542
